Organism: Homo sapiens
Source: ChEA3 tissue library, circulatory
Content: genes co-expressed with the factor in samples of this tissue

Co-expressed genes (300):
KIRREL2, SFN, GRB7, COL26A1, HOXC13, LBX1, ASPNAT, H2AB2, PRSS22, MAPK8IP2, WFDC2, MST1R, CAMSAP3, SLCO4A1, PHF21B, BRSK2, NEUROG2, GALNT14, EEF1A2, EVPL, HKDC1, MCIDAS, RTN4R, RHEBL1, H2AB3,
C19orf33, PLEKHG4B, ARHGEF16, LSR, TNNT1, KRT18, PDZK1IP1, RAB19, CITED4, LRRN4, OR2B6, IRX2-DT, HMSD, CDRT15P10, PADI2, OTX1, CLDN1, SPINT2, MT1E, TERT, TMEM40, HSD17B10, CSPG5, PDZD4, KRT16,
GAD1, FAM169A, CLPSL2, NMU, C1QL4, GJB3, MATN4, KRT8, ENTPD2, KCTD14, DBNDD2, VSTM1, DMKN, ADGRB1, SACK1B, NBEAP3, FAM81A, HORMAD1, RPL8, CTAGE8, BAIAP2L1, MANEAL, MAD2L2, CCNO, S100A2,
MNX1, RAP1GAP, TRAIP, COCH, UBE2C, IGFL1P1, UBE2S, CRYBG2, DUSP9, IGFL1, RECQL4, PQBP1, RIPPLY2, ZIC2, KIF2C, KISS1R, USP43, LARGE2, MYBL2, NELFCD, TP73, CD70, LHX1, PAFAH1B3, CNFN,
DDX27, PKMYT1, UGT2B7, AC007325.4, TMEM151A, CDT1, ABCA12, WWC1, ENO1, KREMEN2, FBXO2, LCN2, PROC, RIMS3, C1QL1, TIMM17B, FAHD2B, NSUN5, INSM2, RP11-149F8.3, SYP, S100A6, ALOX12B, PDRG1, FAM241B,
ANXA8, PALM3, MT1JP, AHCY, CTNNBL1, CELSR3, GSS, TMEM52, APOBEC3B, RP11-392E22.9, DNAAF3, TGM4, ADRM1, UCN2, TK1, LRTM2, CCNE1, RIPK4, FBXL16, CATSPERZ, PADI1, CAPSL, NUP210, RPS6KA1, E2F1,
IFNLR1, KIAA0319, PRKCZ, RARRES2P6, NCOR1P1, WDR62, CYC1, LY6K, CDC42BPG, AP1M2, GPRIN1, OVOL2, NOTUM, PIMREG, RASGEF1C, CHRM4, MAP7, PLP2, ACTR5, F8A1, SNRPB, BCL2L12, EBI3, CIB2, KLRC3,
KCNN4, TRIM7, CCT5, HRAS, LAGE3, DDX19B, TIGD3, SYNGR3, ZBED10P, EIF6, STRA13, RHOV, HMGB2P1, ITPKA, TOMM40, HENMT1, SLC48A1, HOXD11, PSG9, DLL3, PPFIA3, AUNIP, GPX4, ZNF593, CNTROB,
C19orf48P, PRR5-ARHGAP8, NUDT1, CDCA3, KRT32, E2F2, NCAPH2, CDCA5, RP11-22B23.1, PAX2, TINAG, CELSR2, BP-2171C21.4, ACD, CTSV, DISP3, EMC9, CYP4F29P, BRD9, CLPTM1L, CDK5R2, TRIP13, FAM43B, DRC10, UQCRC1,
ARHGEF5, TRIML1, SLC29A2, RBFA, AURKB, CHMP1A, SUV39H1, CATSPERQ, IL22RA1, HSPBP1, AC004556.1, F12, CHD5, BEGAIN, KHDC1L, NETO1, MT2A, RRP9, FAM25A, KAAG1, TMEM191B, IDH3B, RHOF, PKP3, NDUFS3,
COPS3, SMIM45, NRG2, SPDEF, CDK5RAP1, ADISSP, DLX1, BOP1, DNAI1, PFN1, RALY, DEF8, LLGL2, GALR2, PDF, MISP, ADORA1, RFC2, CA10, TUBB8, DNTTIP1, KLF14, ZNF727, ABCC6P2, SSTR5,
SEPTIN14P12, GRK6, DHDH, GPR3, RP1-34B20.4, RRP1, ISYNA1, TUBB8B, KLHDC4, WRAP53, SMKR1, LA16C-60H5.7, DDX11, SPATA33, CDC20, RBM11, NOP2, AC090945.1, AC013467.1, ELF3, MTG2, MCM7, HSD11B2, GLTPD2, TNFAIP2

Transcription factor: HES6 (hes family bHLH transcription factor 6)
